# Plasma Lipoprotein Assembly, Remodeling, And Clearance R-HSA-174824

Organism: Homo sapiens
Source: Enrichr library Reactome 2022
Set type: genes taking part in a curated pathway
Resource: https://reactome.org/download-data

Genes (71):
- UBB (ubiquitin B)
- APOF (apolipoprotein F)
- PRKACB (protein kinase cAMP-activated catalytic subunit beta)
- APOC1 (apolipoprotein C1)
- ZDHHC8 (zDHHC palmitoyltransferase 8)
- ANGPTL4 (angiopoietin like 4)
- LSR (lipolysis stimulated lipoprotein receptor)
- APOE (apolipoprotein E)
- PCSK9 (proprotein convertase subtilisin/kexin type 9)
- CES3 (carboxylesterase 3)
- SOAT1 (sterol O-acyltransferase 1)
- PRKCA (protein kinase C alpha)
- SOAT2 (sterol O-acyltransferase 2)
- MBTPS2 (membrane bound transcription factor peptidase, site 2)
- AP2S1 (adaptor related protein complex 2 subunit sigma 1)
- LMF2 (lipase maturation factor 2)
- APOA5 (apolipoprotein A5)
- LMF1 (lipase maturation factor 1)
- LDLRAP1 (low density lipoprotein receptor adaptor protein 1)
- APOA4 (apolipoprotein A4)
- GPIHBP1 (glycosylphosphatidylinositol anchored high density lipoprotein binding protein 1)
- AP2M1 (adaptor related protein complex 2 subunit mu 1)
- SCGB1D1 (secretoglobin family 1D member 1)
- FGF21 (fibroblast growth factor 21)
- MBTPS1 (membrane bound transcription factor peptidase, site 1)
- SCARB1 (scavenger receptor class B member 1)
- AP2A1 (adaptor related protein complex 2 subunit alpha 1)
- LPL (lipoprotein lipase)
- APOB (apolipoprotein B)
- RPS27A (ribosomal protein S27a)
- ANGPTL8 (angiopoietin like 8)
- AP2B1 (adaptor related protein complex 2 subunit beta 1)
- NR1H3 (nuclear receptor subfamily 1 group H member 3)
- P4HB (prolyl 4-hydroxylase subunit beta)
- ABCA1 (ATP binding cassette subfamily A member 1)
- CLTA (clathrin light chain A)
- AP2A2 (adaptor related protein complex 2 subunit alpha 2)
- PRKACG (protein kinase cAMP-activated catalytic subunit gamma)
- LPA (lipoprotein(a))
- UBA52 (ubiquitin A-52 residue ribosomal protein fusion product 1)
- LCAT (lecithin-cholesterol acyltransferase)
- VLDLR (very low density lipoprotein receptor)
- CUBN (cubilin)
- CREB3L3 (cAMP responsive element binding protein 3 like 3)
- UBC (ubiquitin C)
- APOC3 (apolipoprotein C3)
- CETP (cholesteryl ester transfer protein)
- SAR1B (secretion associated Ras related GTPase 1B)
- NCEH1 (neutral cholesterol ester hydrolase 1)
- CLTC (clathrin heavy chain)
- ALB (albumin)
- PLTP (phospholipid transfer protein)
- APOA1 (apolipoprotein A1)
- PCSK6 (proprotein convertase subtilisin/kexin type 6)
- AMN (amnion associated transmembrane protein)
- NPC2 (NPC intracellular cholesterol transporter 2)
- ANGPTL3 (angiopoietin like 3)
- ABCG1 (ATP binding cassette subfamily G member 1)
- APOBR (apolipoprotein B receptor)
- BMP1 (bone morphogenetic protein 1)
- LDLR (low density lipoprotein receptor)
- APOC2 (apolipoprotein C2)
- NR1H2 (nuclear receptor subfamily 1 group H member 2)
- LIPG (lipase G, endothelial type)
- HDLBP (high density lipoprotein binding protein)
- CIDEC (cell death inducing DFFA like effector c)
- FURIN (furin, paired basic amino acid cleaving enzyme)
- PCSK5 (proprotein convertase subtilisin/kexin type 5)
- MYLIP (myosin regulatory light chain interacting protein)
- LIPC (lipase C, hepatic type)
- TRNP1 (TMF1 regulated nuclear protein 1)
